GO term: oleoyl-CoA ligase activity
Species: Xenopus tropicalis
Database: Gene Ontology annotations
Description: Catalysis of the reaction: ATP + oleic acid + CoA = AMP + diphosphate + oleoyl-CoA.
Identifier: GO:0090434
Synonyms: oleoyl-CoA synthetase activity
Parent terms: is a long-chain fatty acid-CoA ligase activity
Aspect: molecular function
Evidence codes: IBA biological aspect of ancestor

Genes annotated directly (1):
- slc27a4 (solute carrier family 27 member 4): enables, IBA
